Organism: Homo sapiens
Source: ChEA3 tissue library, cervix
Content: genes co-expressed with the factor in samples of this tissue

Co-expressed genes (300):
ELL, CEBPD, RNH1, ZFP36, SBNO2, JUND, TYMP, KDM6B, FBXW5, RELB, SOCS3, SCO2, IER5, VPS28, LRCH4, PLK3, CIAO3, CIMAP1B, SIPA1, SIGIRR, MBD3, TFEB, IER5L, PITX1, HES4,
FOSL2, ECI1, TMC6, IRF2BP1, BRI3, JUN, PIM3, ARID5A, TOM1, TSPO, PIDD1, JUNB, BCAR1, ADM2, H3-3B, PLEKHH3, PHPT1, CDC42EP4, CORO7, NUGGC, LMF2, BTG2, CBX6, AP5Z1, SPHK1,
SMIM29, ARHGAP4, SMAD7, SBF1, MYO9B, CLIC3, PLEKHO2, ABHD8, PNPLA2, APBA3, FBRS, MIB2, STK10, PPP1R15A, ALDH16A1, NDUFA11, GSDMD, GUK1, NFKBID, ZSWIM4, RABAC1, IRF2BPL, TEDC1, CIC, STK40,
RASAL3, SLC75A1, MGRN1, KLHL21, BBC3, H2AX, RNPEPL1, CDT1, TMC8, UAP1L1, SERF2, TOR4A, MVB12A, PGAP6, TNRC18, ARHGAP9, SSBP4, ARHGAP45, OSGIN1, PPP1R37, STRN4, FTL, DGKQ, KLF4, MIDN,
SEMA4A, EGLN2, HLA-B, ATP6V0B, C8orf82, TRIM47, GLUL, SLC49A3, AP5B1, ADAT3, MKNK2, HELZ2, HEXD, SLC39A13, PLEKHF1, GRIN3B, OTUD1, UBXN6, CTDSP1, PSENEN, HES1, NAPRT, ABHD17A, PPP1R12C, CTB-50L17.10,
HAGH, SEMA4C, H1-10, MAFG, CAPN15, H4C11, PNRC1, JAK3, DMWD, ANTKMT, MXD1, DLL4, RASSF5, PTX3, SECTM1, CCDC9, PHF1, DOK3, ATP5PD, BRAT1, ZFPM1, UNKL, MAP3K6, XIRP1, FRMD8,
SQSTM1, SYNGR2, CYTH4, PKD1P5, ICAM1, PPEF2, NEU1, APRT, REX1BD, SACK1H, SYTL1, CD74, COMT, NOSIP, CSNK1G2, DOT1L, NINJ1, TRABD, SCARF1, MAP3K11, METRN, TBC1D17, STAB1, CORO1B, HPCAL1,
DVL1, LRFN4, NME3, ZNF703, ZBTB7B, AHDC1, DAPK3, TRAJ5, LMNA, PALM, REXO1, RNASET2, CASKIN2, IFITM2, HDAC10, FUT7, GALNS, NFATC1, CDKN1A, CORO1A, PDLIM7, ZNF598, SLC15A3, TCF25, PECAM1,
GNAI2, BIN3, RARA, NAMPT, SCRIB, CITED4, PRDM1, TNFRSF1B, SPSB3, LRG1, MVD, FAM89B, AL928654.7, TSEN34, RELT, RFX1, BICRA, TRPM4, CD93, RBCK1, ANKRD9, ARHGAP27, IKZF1, GALK1, VPS9D1,
SPATA2L, GMPPB, TLNRD1, TNFRSF12A, HSF1, BAIAP2, CYBA, DOCK2, NUBP2, RP11-452D2.2, C1QA, LENG9, TMEM259, PLPP3, CDKN1C, TIGD5, OAZ1, NRSN1, CSF2RB, ATG4D, TRPM2, DCAF15, PLCB2, SCAMP4, ZNF787,
C1orf159, ARHGAP23, RP11-216M21.1, TLX2, CSF3R, POU2F2, ATP5F1D, DYNLT4, ANKRD11, XXBAC-BPG246D15.9, SH3BP2, FGFR3, FAM3A, ARSA, ZC3H3, MAFB, AC104650.1, TP53I13, OSM, IL10RA, NOP10, S100A8, CCDC188, BRICD5, FZD9,
RP11-1212A22.1, TRANK1, DEAF1, PDE4B, MAP2K7, TPRN, PTP4A3, IQSEC1, TAS1R3, RGL2, PHLDB3, WDFY4, DNASE1L2, LIME1, SHISA8, AJM1, SLC26A11, KLF2, G0S2, TRADD, NRARP, CBX7, FLYWCH1, HAGHL, DUS1L

Transcription factor: CEBPB (CCAAT enhancer binding protein beta)
